FIBROMATOSIS, GINGIVAL, 2
Homo sapiens, DisGeNET, all sources

UMLS: C1854181
Class: Disease or Syndrome

Score below 0.1, mostly text-mined (6):
- PDK1 (pyruvate dehydrogenase kinase 1)
- PDPK1 (3-phosphoinositide dependent protein kinase 1)
- PRKCA (protein kinase C alpha)
- PRKCB (protein kinase C beta)
- SLC2A4 (solute carrier family 2 member 4)
- PRRT2 (proline rich transmembrane protein 2)
